Organism: Sus scrofa
Source: Gene Ontology annotations
Aspect: biological process
Evidence codes: IBA biological aspect of ancestor; IEA electronic annotation

Genes annotated directly (3):
- APOM (apolipoprotein M): involved in, IBA; IEA
- LIPG (lipase G, endothelial type): involved in, IBA; IEA
- LIPC (lipase C, hepatic type): involved in, IBA; IEA

Genes annotated directly: involved in, IEA (7):
- APOC3 (apolipoprotein C3)
- ABCA5 (ATP binding cassette subfamily A member 5)
- SCARB1 (scavenger receptor class B member 1)
- PLA2G3 (phospholipase A2 group III)
- APOA4 (apolipoprotein A4)
- LCAT (lecithin-cholesterol acyltransferase)
- APOE (apolipoprotein E)

Genes annotated directly: involved in, IBA (7):
- LPL (lipoprotein lipase)
- PNLIPRP1 (pancreatic lipase related protein 1)
- PLTP (phospholipid transfer protein)
- A0A8W4FFD2
- PNLIPRP3 (pancreatic lipase related protein 3)
- PNLIP (pancreatic lipase)
- PNLIPRP2 (pancreatic lipase related protein 2)

GO term: high-density lipoprotein particle remodeling
The acquisition, loss or modification of a protein or lipid within a high-density lipoprotein particle, including the hydrolysis of triglyceride by hepatic lipase, with the subsequent loss of free fatty acid, and the transfer of cholesterol esters from LDL to a triglyceride-rich lipoprotein particle by cholesteryl ester transfer protein (CETP), with the simultaneous transfer of triglyceride to LDL.
Identifier: GO:0034375
Synonyms: HDL remodeling; HDL remodelling; high-density lipoprotein particle remodelling
Parent terms: is a plasma lipoprotein particle remodeling
